Organism: Rattus norvegicus
Source: Reactome, Enrichment Map gene sets
Note: members projected from human orthologs

Genes (3):
- Fgf19 (fibroblast growth factor 19)
- Fgfr4 (fibroblast growth factor receptor 4)
- Klb (klotho beta)

Pathway: betaKlotho-mediated ligand binding
Identifier: R-RNO-1307965.1
